Organism: Homo sapiens
Source: ChEA3 tissue library, prostate
Content: genes co-expressed with the factor in samples of this tissue

Co-expressed genes (300):
CS IPO8 LRRC58 TSLIG3B RMI1 GRK1 ALOX15 CAPRIN1 WBP11 PIGW DHFR POLRMTP1 LARP4 IPO7 FOXRED2 PRKACB IL17D RP11-467L19.11 ZBED4 ERI2 DLAT CFAP97 JADE3 SEC23IP SLC7A1
CCDC117 ZBTB33 MBLAC2 ATP4B FRAT2 PDHX GSPT1 YWHAG MAGEA6 NUDT19 RABL3 GTF2A1 SMG7 NLRP2 LNX2 HSPD1 DBT RP11-146E13.5 HAUS6P3 CUL4A CCNG1 OSBP DHX36 KBTBD7 IREB2
NAP1L1 NUDT16L2P AIF1L PEX5 MAGEA2B MAGEA3 PNPO CPT1A SKA3 STXBP5L CNOT6 FECH WASF3 PURB AK4 CSAG1 SEPTIN3 HSPA8P8 PIK3R4 ALDH6A1 PAICS MTCH2 DDX6 API5 MARS2
DDX21 TMEM97 PPP3CA MAGEA2 CSAG4 NETO1 FAM81A NXPH4 SLC39A8 NECAP1 GAGE2E AADAT CBX5 CKMT1B GINS1 RAB19 PTGES3 PACSIN1 YWHAE LARP1 PRMT6 MIEF1 ATIC TBC1D30 ZIC5
SF3A1 SERBP1 MRPS27 SYNCRIP DTWD2 HOXC6 TAF5 EARS2 COL26A1 BLMH RB1 DLD MBTPS2 RP11-61N20.3 RNF6 CDIP1 GLYR1 HTR2C USP2 RFXAP SMNDC1 PABPC1 COPS3 ARHGEF26 ZBTB42
PDSS1 SLC25A15 SSX2IP HOOK1 ZNF770 GSK3B FANCF WNT10B HTR3A ATPAF1 SUV39H2 PPAT RPL22L1 DNAJC22 WNT8B NOLC1 SLC43A1 PDS5B RFC3 RTL6 PRPS1 ARPP19 PIK3CB ENDOD1 DIAPH1
IGHV1OR15-6 NALF2 ZNF287 MCTS2 MAGEA12 TIMM8A GTF2H2C TTLL12 SLC16A14 MPP2 STRAP AC004381.6 ELAVL1 GPC6 EHF CCDC47 CKMT1A CELF1 ELOVL5 SOX8 THNSL1 SPTY2D1 GABRB3 SHMT1 CNOT7
SYCE2 ALDH18A1 MTARC1 TAFA4 HBS1L PDX1 FARSB RCN2 MME FRG1BP JPT2 GSC SFXN1 RP11-496I2.5 MRPL37 CHCHD10 TCP1 HSPH1 LYPD8 CMBL AIFM1 ZDHHC20 PFKM RP11-566K19.8 CDK8
NUP98 GMPS MRPL3 ADNP2 C1DP1 SMIM45 CCNT1 ABCD1 RP4-604G5.3 DCAF6 SCML2 ELOVL7 RASSF3 LARS2 GPAM UBQLN2 RP11-382M14.1 NUP160 TSPYL1 LMNB1 CYB5D1 RP11-548K23.11 MMP15 DCTN4 SMC1A
PRRG1 PRPF38A CKAP5 RTN4RL2 UBFD1 SLC25A30 FBXO28 UMPS MAPK1 E2F3 GOT2P2 GTF2H2B LEO1 UQCRC2 FBXL17 PANK1 KIFBP LAD1 LRFN1 TOP1 GSE1 MPC2 GTPBP10 AMER1 MRPS35
MAGEE1 OR8G5 HDAC2 UBE3A ACAT1 IFT56 RCC1 TP53 SHBG ANK3 ETFA FAF2 ARHGAP19 RP11-174O3.1 VASH2 RP11-341B24.3 DUSP9 UBE4A CSAG3 FOLH1 KLHL9 OR8G3 RPA1 TRUB1 GRTP1
AAGAB CPNE3 PTCD2 CDK14 AMHR2 KDM6A EIF3J CDK5R1 R3HDM1 GLE1 AIDA AP1M2 COPS2 PLPP6 EDA NVL GGT4P CLYBL COX5A YTHDF2 WSB2 ELL3 MMGT1 SMKR1 ZNF595

Transcription factor: CHAMP1 (chromosome alignment maintaining phosphoprotein 1)
